# 19139136-TableS3

Organism: Homo sapiens
Source: Harmonizome dataset GeneSigDB Published Gene Signatures
Set type: PubMedID
Association: gene-PubMedID associations by PubMedID of publication reporting gene signature
Measurement: association by data aggregation

Genes (1606):
POLH, RRAS, MYL9, SLC39A11, ADAM21, ZNF461, KPNA2, LAPTM5, PCBP3, MYO5A, ADAM19, PPP1R15A, CSRNP1, HRK, RUSC2, SMC2, DHCR7, GTF2H1, PREPL, ZNF253, KIF22, CLEC4A, ADAMTS5, WNT11, CD2BP2,
ZNF653, CRB3, REPS2, SGO1, BRAP, PHLDB3, HOXD13, GALNT12, VPS8, C20orf141, DENND2A, TLCD5, FRMD6, UBE2N, LGALS8, CDKN1A, CCDC93, GADD45B, MAB21L4, CISD1, SEC11C, CYSTM1, ETNK1, SLC22A15, RALGPS2,
TAB3, RAB30, CCNO, CDC20, MAP6, SERPINA1, POGLUT3, NDC1, TEC, SGO2, HSPBAP1, ARHGEF39, MIS12, PRC1, NME6, ITFG2, IL33, BBS5, MACROD2, SERPINA6, AURKB, PKMYT1, SIRPD, S1PR3, TLK2,
GTPBP2, POLR3F, LMNB1, SPOCD1, TRIM36, GRINA, CDK2, CABCOCO1, ABCC9, YAP1, IKZF5, SLCO4A1, N4BP2L2, MXD3, PHACTR2, AP1S1, C1GALT1, PRELID3A, SOX30, THBS1, C1orf50, DLL4, MAP1B, CXCR5, FUT1,
CBX5, OLFML3, GALNT6, NMNAT1, ZNF793, NGF, H2BC8, LTA4H, NMU, FICD, TMC4, PCDHGA5, HEMK2, COL6A3, NDE1, FTSJ1, NEK11, ULK4, TAF1A, PTPRJ, ZBTB21, FANCD2, KIF27, ITPA, RTN1,
ADCY1, SH3RF2, FAM199X, VEGFC, ZNF48, SEMA5A, CSTB, DSN1, PIK3C2B, LANCL1, CGGBP1, TMCO4, GORAB, ORC6, TNS2, RACGAP1, MYH10, SGK3, FRY, SUN1, MCCC2, SAA1, RBBP7, STC1, IL33R,
ACBD5, HMOX1, MFAP3L, NRGN, KIF23, PIBF1, C9orf50, DRC8, SHISA4, ASB7, KCNMB4, CFAP300, DHRS3, TMOD2, TRAPPC6B, GNG2, ODAD3, UBE2H, FOXB1, CLEC2B, GABRB3, TEP1, ZNF669, PSRC1, MED14,
PCSK9, RRM2, DEPDC1B, SUV39H1, DUSP1, ACOX2, CDH11, S100P, YPEL5, ZNF44, FOXR2, SLC10A7, SEPTIN3, ZNF460, PIF1, MCM5, PCDHB8, MYCL, H2AZ2, TNFRSF6B, GPC1, RAD54L, GPR87, CLDN1, EIF5A2,
MDH2, NUF2, DNMT3B, SLC1A3, TIPARP, APOBEC3G, ENOX2, CDV3, MAFF, TC2N, ELOVL4, PPIL6, SLC22A14, NUP58, MTX3, FSTL1, DTL, ZFX, ZNF557, TFCP2L1, DMTN, TMIE, IP6K1, CD8A, GINS2,
SPRR2A, GADD45G, SERP1, ZPR1, TEDC2, GSG1, PKIB, RNF180, COL5A2, RAD21, IFIT1, ELAVL2, SPIRE1, BRI3BP, LOX, RBMS3, SLC7A8, BRINP2, ASB9, INSIG1, UBE2T, ZNF596, ADGRA3, FHIT, GUCA1C,
ACKR3, MGLL, PLEKHH2, SIRPB1, CDC25C, LYPD6, ZNF841, VNN1, BDKRB2, NALF2, SERPINB9, TIGD7, FGFBP1, NUDT21, HTRA3, SERPINE1, SKP1, DDIAS, SHMT1, TLX2, TBL1XR1, GTSE1, RETREG1, FOXC1, ARFGAP3,
TMEM14A, CCNA2, SREBF2, MED10, CA9, SLC35D3, PGM3, CFAP210, FAABTP, MGAM, E2F8, CCNB1, MALL, ACAD11, ARX, KDM7A, PLK4, TMEM97, KISS1R, CCDC171, CTNNA3, HSD11B1, KIF4A, NFIL3, LONRF3,
PARP11, GFER, TMPO, TREX1, ARL14, CMKLR2, ZNF593, GAD1, RAPH1, FTMT, SF3A1, NAGS, TMEM45B, VILL, JHY, PTPN22, TRIB2, TYRP1, AREG, ABL2, CLEC2L, FGD4, SLC37A2, C1QTNF6, BDKRB1,
ZNF620, P2RX3, DNAJB9, TCN1, ADGRF1, LGALS3BP, FAT4, ETV1, PRDM5, CBR3, GEM, GRAMD1B, CD9, FAT1, TK1, RPS6KA6, TMOD3, FPR2, SETDB2, KRT17, SRP19, C6orf47, KANK2, C18ORF21, ASPH,
DEPDC1, NIBAN1, PLXNA1, CLCN5, RAC2, PTGFRN, KRTAP4-7, HMGCR, MBOAT2, DIRAS3, RAMP1, ZNF488, FAM120C, STMN1, SCNN1A, MCM3, ASIC4, SMIM14, BATF3, NCKAP1L, EIF1B, SIPA1L1, FGF12, TTLL7, AMDHD2,
ZNHIT2, SETX, SQSTM1, PYROXD2, SARS1, KNTC1, TRIB1, C21orf91, NFKBIB, INTU, ARL6IP1, ERN1, RBP7, ZNF778, ACTR8, NTNG1, ACSM3, CREB3L2, YAF2, FAM24B, GFPT1, ICOSLG, ZNF343, S100A14, OR2A7,
CTSV, CYB5R2, NUCKS1, KLF6, HYCC1, ZCCHC9, SEPHS2, FOXM1, CD109, LPCAT4, WDR25, MCM2, ASB2, P2RY6, NMRK1, TCEA3, LEPR, ZEB1, SEMA3F, C2orf15, COBLL1, MOSPD1, SAT1, EIF1AX, CDC37L1,
MPHOSPH9, WARS1, MAMLD1, FUT8, UNC5B, GMPPA, DCAF10, UHRF1, KIF15, CHST4, PODXL, FBXO42, CHAC1, ZNF285, RGS16, SLC41A2, MYO9A, HFE, MASTL, CCDC112, ZNF614, TP53I3, GPR4, DMWD, BNC2,
TMSB15A, C21orf58, AHR, ANKRD11, FAM111A, ROBO3, PROM2, C1GALT1C1, JOSD2, GALNT18, KDM5A, AKNA, SFTPA1, SERTAD1, ZNF618, CLIP4, CDKN2C, TTC33, PXDC1, HSBP1L1, SPON2, PDE6H, NEIL3, ADGRL1, GPR153,
KMT5B, DDB2, REEP1, SIGLEC15, XRN1, MEF2C, SMAP1, NAV1, FGD6, SLC3A2, DHX33, GSDMB, ZNF202, FTHL17, PDK3, PTBP1, IBTK, DAPP1, PRSS23, CIT, DNPH1, SUDS3, ICA1, SPAG5, RIOK2,
MED24, ARHGAP11A, SUPT3H, UCN, KCNH5, VCL, HTR1B, CIDEC, KLC3, SPHK1, S1PR5, SGCG, KLHL24, H4C8, GMPPB, BIRC5, PC, KLF2, IL17RB, CCDC9, PRADC1, PDZD7, IQCC, OTULINL, H2BC21,
KLK15, TENT5B, CAPN5, ZCCHC7, ADRB1, SERPINB2, H2BC13, EGFR, KIF1A, PTPRU, KCNJ15, SNX18, ARRDC4, CENPF, LOXL2, CBR4, DENND5B, NDC80, EFHD2, ANK2, ITGB4, LAMA1, CD44, AQP10, MSMO1,
ZFP36, ABCB1, ABITRAM, RHCE, MAGED1, DUT, ISM2, ZNF747, BHLHE41, INSYN2B, APOL6, NCF2, USP53, SKIC8, SGTB, SNX15, ACAA2, TMEM45A, ATP2B1, HSP90AA1, ZNF613, NAB1, HEMGN, H4C15, MORC2,
NPY4R, DENND3, ZNF558, TNKS, RTCA, KRCC1, DMRT3, RC3H1, MXD1, CLDN23, ZNF676, CAMK2D, ZFP36L1, PLIN2, ZNF616, CCNF, TTPAL, PCDH15, RAB6A, GDF15, ARL6IP5, DGCR8, PANX2, GATA6, RBM33,
ACVR2A, TSC22D1, DACT1, CD47, SMURF2, FOXA2, FGF1, CTDSPL, MYBL2, CD83, SKP2, ERCC6L, RANGRF, TTK, SMAD6, CDCA3, THRB, IL17D, GP1BA, CENPN, KYAT1, CRABP2, RAD54B, ZNF75A, USP30,
MIA2, CHCHD4, PAWR, ZNF222, S100A4, KIZ, NPL, CLDN11, RBM14, RLIM, PAN3, TET3, TXNIP, POC1A, MBD1, CD302, ATP2A2, CTSS, RBL1, PADI3, FAM20C, IGDCC4, PIKFYVE, CENPK, SCG5,
ACBD4, PRKAA2, SPEF2, MLH3, DPP4, SUN3, IFT43, ZNF32, DLL3, TCF7, WWTR1, TTLL6, ANKRD45, AP2B1, ZNF408, CD55, H1-0, MUC6, ETV4, BUB1, SRA1, PLEKHG1, PTBP3, ADORA1, CLDN15,
ENPP1, RMI2, GPSM2, COL4A6, DHFR, E2F5, COL27A1, MYO7B, CFAP157, PACSIN1, NSD2, ACAT2, SLC26A11, MERTK, RNF150, ZNF37A, ESRRB, TGIF1, CYP26B1, PTTG1, TMEM248, MDM2, LAMP3, BUB1B, CXCL3,
ZNF248, SEC22B, GABPB1, MGME1, FDFT1, RUBCNL, IL12A, TNK2, ZBTB7B, CARHSP1, LMAN2L, GGT5, RAB33A, TENM2, ODAD4, TNS3, GINS4, FNBP1, SNRNP48, VOPP1, FUT7, PXK, LHFPL5, DSC2, NPTN,
KLHL29, ZMIZ1, PDS5B, RALA, SPESP1, PPP1R9A, MIS18BP1, SOWAHD, BEX4, SQLE, ANKRD22, NFKBIL1, DENND2D, SRPRB, CNBD2, YKT6, PLP1, ZNF43, ACAP3, APOOL, GLA, COL4A5, NEURL1B, MCTP2, NEK2,
NIPAL1, LRP1, OPN1SW, SWT1, MCM7, BCAS4, ITGB3BP, DRD5, TMEFF1, KLF11, ABCA13, CNKSR3, CCNA1, CSGALNACT2, TUBGCP5, FABP6, ADRA1D, ADCK2, PYROXD1, H2AZ1, STX4, OLAH, ATAD5, RAD51, DYRK3,
SLC17A9, PTGIS, ATP1B1, DKK1, SMC1A, TTF2, DNAL1, MRGPRX3, PDE4B, SAMD15, PCDH1, E2F1, E2F2, TLN2, H2BC5, RLIG1, CEBPD, ZSCAN29, F8A1, WIPF3, FLT3, JARID2, ELMOD2, OSBPL6, BTD,
ZNF329, APOBEC3D, DCXR, CDON, NLRP1, RAB8B, SRSF3, WNT7A, ZC2HC1C, SCARA3, POLR3D, TULP4, CENPI, KIF11, RBMS1, P3H3, FTH1, ACYP2, ZNF221, BORA, SPDEF, SPC24, RBSN, SCNM1, ZNF622,
CCDC6, RELB, SYNE2, STRA6, EIF4E2, RRM1, MTFR2, NALF1, ASF1B, UBE2C, SLC35B3, BROX, DYNLT3, SPRR1B, GOSR2, INSC, KAT2A, ARMCX3, RPS6KL1, SYBU, MNX1, ZNF226, ASAH2, SRSF11, LFNG,
PODXL2, RPA1, ANG, BARD1, INTS6, UBE2L3, TP53INP1, SHROOM2, IQGAP3, SKA2, ITK, INKA2, ANGPTL6, TMEM187, ANO1, ZNF600, STRIP2, CRYAB, SLC10A1, UVRAG, SERPINA3, KIF14, CLBA1, NES, HMGCS2,
CLINT1, CALCB, ARID5B, CHIC2, ZNF630, COX8C, CMTM5, PRR5L, MCM10, POLD1, IL10RA, GK, SNX9, CNTNAP3B, TCEAL3, VASH2, ENOSF1, LINC03124, HMGB3, F13A1, GAS6, RUNX2, NSFL1C, ACACB, TMEM116,
CDH7, CPLANE2, CENPE, SORBS2, SLC16A10, NASP, WNT9A, SCN3B, PHYH, WDR45, DNAJC1, ATE1, CHI3L2, PCLAF, CBLC, YBEY, CYP4X1, TNFAIP6, TGFB1I1, STX11, SLC1A5, BEX2, SNX8, RRAGD, MCM4,
DUSP19, PIGK, CTAG1B, FSD1L, IFT46, COQ8B, ZFAND2A, CACNA1F, CCDC77, NAGA, NPR1, C1orf21, TTC28, NLGN2, SYNGR3, MCPH1, TRIM25, ZBTB34, GCNA, POLE2, VMA12, DLC1, RFC5, ZMYND12, WEE1,
FER, SORL1, WRN, TACC1, PFN4, DSCC1, AMMECR1L, NEURL2, NCAPG2, TNFAIP3, NRM, OPHN1, CDIP1, CRYBB2, CRYZ, SLC6A2, FILIP1L, FOXD3, TMEM53, SYNJ2, USE1, GSDMC, EFCAB6, SGPL1, LTB,
MMS22L, HSD17B14, MGP, PBK, NUP85, CKS2, RIPPLY3, GAS2L1, CENPA, NEMP1, TGFB3, PLA2G7, HLA-DMB, PHLDA3, NEBL, SERPINB8, HNF4G, ST3GAL5, PMP22, PLPP5, C7, DHTKD1, RCCD1, PTX3, PRDM4,
SLC25A40, PIK3R4, IGSF10, CDCA7, RRAGC, MEF2D, FAM114A2, HGSNAT, TOP2A, TM4SF1, ZXDA, TAGLN, AURKA, CEP55, GDAP2, KRT14, ZFP41, SCARB1, S100A9, TPK1, TRIB3, RAB4B, KCNMA1, SERPINA5, PDHA1,
CALML6, NUCB2, CDK13, RCAN1, SEMA3B, MAD2L1, RPP40, SYNPO, INKA1, FANCM, CNTNAP2, PLA1A, ATAD2, DYNC2LI1, EBP, SLC35D2, HHIPL2, PLAC9, PMM2, CALCOCO1, SNAI2, SNX24, KLF4, TATDN3, ALKBH3,
F2R, PTER, ZNF432, CDK1, PRKAB2, CALCRL, SLFN5, ADPRM, AIF1L, STK17B, SH3BGR, ERCC6, RIOX2, ZNF746, SUSD3, ZNF333, SUN2, PGLYRP4, NEK3, ZNF707, DHRS9, IL6, PDCD6IP, MCTP1, DDHD1,
ARRB1, HAS3, PGAM1, SLC37A4, SYNM, CCN3, DTNBP1, FADS2, PTGES, SHISA5, TYRO3, ID3, VANGL1, GNG11, DHH, TIPE1, RMI1, KLKB1, TMEM8B, GPR19, H2AC18, LRRC55, ACSS1, PLK1, GGACT,
MPRIP, COL4A3, EPN3, ANP32E, PSENEN, IREB2, LATS2, RNF26, AKIRIN2, KCNK15, SNX16, RGS7BP, CENPB, HOXB13, DNAAF4, PRAME, PIMREG, GPAT3, HEY1, RBM12, PNRC1, STS, MB, DRD4, KCNMB3,
AGO3, NRROS, COXFA4L2, RALGAPA1, SNTB2, ITGBL1, EIF4EBP2, RASAL2, TP53I11, NUP205, TMEM216, CNST, CYP46A1, FOXRED2, XBP1, GPI, LRRC49, SETD9, NKD2, TPPP3, WDR41, SMC4, CTNNBIP1, APOBEC3B, MCF2L,
STEAP4, OIP5, PTPDC1, HMMR, KLHL5, SLC8A3, FEN1, RAD51AP1, PPP2R5D, NREP, UBL4A, CTH, ADGRG6, STX5, ANKRD24, ARSI, ATG101, HUS1, C1orf54, FBLN1, BLM, FBXO16, IRF2BPL, SMTN, PRAC1,
ARL5B, PHF12, ARK2N, DERL2, SPC25, NMI, C5orf24, PIP4K2A, RNF14, RUMY2, PLK3, SLC6A16, TROAP, CAB39L, STK32A, TMEM125, TRPV3, ISG20, MND1, APH1B, ARRDC3, ZXDB, COL4A2, SP100, RBFOX2,
CPNE6, CCDC15, RCAN2, NRP1, CDKL3, TGM2, SYT1, FIRRM, FOXD1, TXNL4B, AKR1B1, POLA2, CNIH3, GPC6, TIGD2, SAA2, ECM2, NIPAL2, HDAC9, ADCY6, PRKDC, NCAPD2, UST, MED18, CDCA2,
P2RX5, CYP27B1, GADD45A, SPARCL1, ATP6V0A1, MACO1, SH3TC2, MARCHF1, NLGN4Y, CUL4B, RNF6, LHX6, KHDRBS3, VRK2, JKAMP, ARHGAP32, ANLN, TRIM34, PRSS16, SPRY1, SRSF2, GOLT1A, FAIM, TRAIP, HAS2,
GABARAPL1, SDSL, KDM4C, STIL, NCAPH, C1orf116, INHBE, ELL2, IDI1, UNG, CDCA8, TPX2, SESN2, ZNF311, TNFRSF11B, TES, CCNB2, CGNL1, FANCB, MSH2, MYH3, CYP2F1, INCENP, TGFB2, PADI4,
ZNF571, AVEN, GAL3ST1, TTC17, GRB14, STX7, MCC, RBKS, SIPA1L2, KLF3, WDR19, UNC5CL, ATOSB, ZHX3, ZSWIM8, NECTIN1, ANPEP, KCNK13, TRAK1, SIRPA, ZNF239, PIGN, LCA5L, MAP2, SERPINI1,
ORC1, PDE4DIP, GLCE, PHF19, CARD10, UBAP2L, LRRC23, GPATCH2, HECW2, CARD16, RBIS, TOLLIP, LOXL1, NSMAF, TKTL2, ARNT, RNASE4, ZP3, AKR1C3, JAML, LAT, DYRK4, PLAU, MDM4, PGPEP1,
SDR39U1, AGPS, S100A8, OSGEPL1, SHROOM4, PAFAH1B1, ADCY2, SIRPG, PTGS2, TICRR, ABCD1, CMTM7, MUC5B, AAK1, FSCN1, PDGFB, MSANTD4, FYN, B3GNT1, RORA, CD276, MAP1LC3B, FUT6, ICA1L, ZBED2,
SH3RF1, NCOA1, HID1, SEMA6B, RCBTB2, PPT2, SHANK3, EAF2, PRODH, CCNI2, TACC3, ERO1B, CASP4, ADGRL3, SSH2, UBQLN1, PPP2R2C, CTSC, SLC46A1, ADARB1, NT5DC4, ZNF664, GLIPR1, DENND2B, WDR76,
SACK1D, GNG4, H2AC13, UNKL, TGFBR2, TNNT2, PTK6, PLPP3, CXCR3, AVPI1, ZWINT, ALG6, RDH10, LGR4, PGBD4, LRP8, RPL26, MKX, LENG1, PHB1, GTPBP1, SF3B3, IGFBP4, PABPC1, APOBEC3C,
KNL1, SEC14L3, LRRC2, APBA1, XRCC2, KRT15, PPM1A, SDHA, FSTL3, POLD3, AP5Z1, UPP1, ARHGDIB, TGM4, DMGDH, GMNN, TSC1, FAM110B, KLK10, BTG1, DDR2, LATS1, TUBE1, KLK6, IRF7,
ARHGAP19, SMAD3, AKR1B10, SEPTIN5, OTULIN, RNF39, IKBKE, COL13A1, NUSAP1, NEURL1, ZNF14, SEPSECS, POLR3C, MYLIP, QTMAN, DEFB119, SBF1, FANCA, TTLL11, PPFIBP1, NR2F1, ZNF442, HAPSTR1, ESCO2, DUSP2,
PIK3C2A, LAMA5, TMEM109, MSRB3, ENTREP1, CDC7, KCNN4, SEMA4B, ASTN1, SLIT2, RIPOR3, SENP5, NCAPD3, RGS7, SNORC, SERPINB4, OLFML2A, PRKAR1B, ZFPL1, CENPC, SKA3, SESTD1, SAT2, PADI2, PHLDA1,
YJU2B, TRIP13, RHOU, IL7R, CMBL, MGAT4B, SCD, ZNF679, TMF1, RGS10, ZIC5, PMAIP1, PAPPA2, FUT3, ZNF786, AARSD1, FUCA1, RNF145, NACC2, SSPN, USP13, TYMP, ASPM, EMP3, SAA4,
MMP3, AHNAK, ZNF480, RNF32, TRHDE, DLGAP5, HNRNPR, DEGS2, ALPK3, CDT1, TUBB2B, EPC1, ZNF134, IPMK, KNDC1, PCGF1, FLRT3, HSD17B3, TUBB, TNFRSF12A, SIKE1, WIPI1, BEGAIN, DLK2, CHEK2,
WDHD1, ALOXE3, CYTH4, HINT3, ZNF334, SLC25A12, STC2, SIK3, CHN2, MLPH, STEAP3, TRIP11, CFAP263, C1QTNF2, RAB3IL1, HROB, SHCBP1, CHRNB1, DPYD, SEC23B, KIF20A, BBOF1, MRAS, KANSL1L, FERRY3,
STRN, ARMCX2, SRCAP, PIK3R1, FZD4, BARX2, ITCH, PLAT, APLN, GBP5, DUSP3, CTNND2, RND3, FOXD4L3, H3C4, CDCA5, TENT5A, IDUA, RBM11, TONSL, PTPRN2, FERMT2, DMRT1, CLGN, PABPC1L,
WDR33, POU2AF1, FABP3, ATF3, KIF2C, DNAAF11, CDRT4, ZNF189, SPINK1, NCAPG, CRACR2B, CCDC174, HYDIN, NFIA, RNF113A, SPX, ZNF24, SLC12A6, CHAF1A, UACA, POP1, KANK3, ESPL1, IFT38, CKAP2,
COG5, TUFT1, NLRC3, PPP1R36, C17orf67, LRRC45

Study: PMID:19139136
Link: http://genesigdb.org/genesigdb/signaturedetail.jsp?signatureId=19139136-TableS3
